Gene set: PMC10889827__F4
Species: Homo sapiens
Database: Harmonizome dataset PFOCR Pathway Figure Associations 2024
Description: Wnt signaling has important indirect as well as direct effects on PDCs (Pathway Figure Optical Character Recognition, )
Study: PMC10889827
Link: https://pfocr.wikipathways.org/figures/PMC10889827__F4.html
Set type: pathway
Association: protein-pathway associations extracted from figures in published literature
Measurement: association by literature curation

Genes (8):
APC, SMAD5, CTNNB1, BMP2, SMAD1, IHH, GSK3B, WNT7B
